ectodermal dysplasia 13
Rattus norvegicus, Alliance of Genome Resources disease annotations

An ectodermal dysplasia characterized by severe oligodontia accompanied by anomalies of hair and skin that has material basis in homozygous or compound heterozygous mutation in the KREMEN1 gene on chromosome 22q12.1.

Identifier: DOID:0111650
Synonyms: ECTD13; ectodermal dysplasia 13, hair/tooth type; KREMEN1-RELATED DISORDER
Parent terms: is a autosomal recessive disease; is a ectodermal dysplasia
Evidence codes: IEA electronic annotation

Associated genes (1):
- Kremen1 (kringle containing transmembrane protein 1): implicated via orthology, IEA based on KREMEN1 (Hsa)
